Kinase: TP53RK (TP53 regulating kinase)
Species: Homo sapiens
Database: KEA3, HIPPIE library
Content: binding partners from HIPPIE

Interacting proteins (189):
LGALS3BP, RPL19, RPS24, CCT3, HSPA5, MEOX1, IRS4, CALCOCO2, MTUS2, PANK4, TUBB4B, ELAVL1, CDC37, NUP43, SHROOM3, NEFH, RPL36, NUDT21, TUBA1C, RPL3, DNAJA1, TUBB6, C1QBP, CCT4, RPL32,
RPS2, NHERF1, TP53, RPS16, HPT, RPL15, NSUN2, RPL18, RPL27A, RPL11, VIM, COMMD10, SLC25A6, LURAP1L, RPS6, PRDX1, SEC16A, STX19, SAE1, MYH10, CLK1, GFAP, CALU, RPL36AL, TPRKB,
SNRPD2, RPL14, LRRC2, RPS27L, AKAP8L, TRAFD1, ACTR2, RPL8, CCT7, TCP1, PRAME, MDM2, RAN, RPL21, TUBB2A, MCCC1, RPL24, GAR1, CTH, CCT6A, NIF3L1, SUB1, RPL29, AIFM1, FAU,
HNRNPH3, RPS3A, RCN2, TOM1L1, RPRD1B, RPL35, YBX1, RPL37, RPL36A, RPL18A, PPP2R1A, RANGAP1, RPS29, PATJ, TRAP1, H1-2, SEC13, RPL22, HNRNPF, MCC, RPS8, CHN2, RPL17, RPL37A, GLRX3,
CCT5, HSPA8, NELL1, MBIP, KIFBP, RPL10A, SYNE1, RPS23, OSGEP, RHOXF2, SLC25A5, ACACA, RPLP2, LAGE3, RPL7, RBBP7, HSPD1, TIMM50, RPS11, TP53RK, ZNF570, RPL13A, HSP90AA1, RPL23, RUVBL2,
PGAM5, RPL4, TUBB2B, CCT8, HUWE1, RPL31, RPL34, ACTR3, TBR1, HSP90AB1, SH3GL1, RPL13, FUS, TAF15, RPS12, SDF4, RBBP4, ARPP19, DPP9, WDR4, RPS27, PRSS3, EEF2K, UFM1, TXN,
SLC25A3, RPS14, RPS3, RPL23A, PRPS1, MTMR10, PRKDC, RPL38, ATXN2L, UBA5, RPL28, RPS13, PLPPR2, H1-3, DCD, RPS19, RPS4X, CAD, EMD, PRKACB, YWHAB, CCT2, RPS26, TUFM, KRT90P,
HNRNPU, COMMD4, SMS, RPL27, METTL1, TRIM28, DCTN1, RPL12, HSPA9, BAG2, DNAJA2, TFG, RPS27A, TPD52L2
